Relations of Homo sapiens RAMP3 in curated interaction databases, through Pathway Commons

RAMP3 interacts with ABCB10 (BioGRID) [PMID 33961781]; ABCB6 (BioGRID) [PMID 33961781]; ABCB7 (BioGRID) [PMID 33961781]; ABHD12 (BioGRID) [PMID 33961781]; ACSF2 (BioGRID) [PMID 33961781]; ACSL1 (BioGRID) [PMID 33961781]; ADGRL1 (BioGRID) [PMID 33961781]; ADM (HPRD) [PMID 11387328]; AGPAT1 (BioGRID) [PMID 33961781]; AGPAT2 (BioGRID) [PMID 33961781]; AGPAT4 (BioGRID) [PMID 33961781]; AGPAT5 (BioGRID) [PMID 33961781]; AHCTF1 (BioGRID) [PMID 33961781]; ALDH3B1 (BioGRID) [PMID 33961781]; ALG11 (BioGRID) [PMID 33961781]; ARL8A (BioGRID) [PMID 33961781]; ATP1A3 (BioGRID) [PMID 33961781]; ATP6V1H (BioGRID) [PMID 33961781]; AUP1 (BioGRID) [PMID 33961781]; AURKB (BioGRID) [PMID 33961781]; AXL (BioGRID) [PMID 33961781]; B3GAT3 (BioGRID) [PMID 33961781]; B3GNT2 (BioGRID) [PMID 33961781]; BAIAP2 (HPRD) [PMID 14676191]; BTN2A1 (BioGRID) [PMID 33961781].
RAMP3 interacts with C2CD2 (BioGRID) [PMID 33961781]; CALCR (HPRD) [PMID 10385705]; CALCRL (BioGRID/HPRD) [PMID 11387328]; CBR4 (BioGRID) [PMID 33961781]; CD151 (BioGRID) [PMID 33961781]; CDC42 (HPRD) [PMID 14676191]; CDC45 (BioGRID) [PMID 33961781]; CDS2 (BioGRID) [PMID 33961781]; CKAP4 (BioGRID) [PMID 33961781]; CLGN (BioGRID) [PMID 33961781]; CPS1 (BioGRID) [PMID 33961781]; CTDSP1 (BioGRID) [PMID 33961781]; CTPS2 (BioGRID) [PMID 33961781]; CYBA (BioGRID) [PMID 33961781]; CYFIP1 (HPRD) [PMID 14676191]; CYFIP2 (HPRD) [PMID 14676191]; CYP2S1 (BioGRID) [PMID 33961781]; CYSRT1 (IntAct/BioGRID) [PMID 32296183]; DDX19B (BioGRID) [PMID 33961781]; DECR2 (BioGRID) [PMID 33961781]; DHRS7B (BioGRID) [PMID 33961781]; DOCK7 (HPRD) [PMID 14676191]; EXTL2 (BioGRID) [PMID 33961781]; F2RL1 (BioGRID) [PMID 33961781]; FAM210A (BioGRID) [PMID 33961781].
RAMP3 interacts with FANCI (BioGRID) [PMID 33961781]; FASTKD1 (BioGRID) [PMID 33961781]; FBXL12 (BioGRID) [PMID 33961781]; FUT8 (BioGRID) [PMID 33961781]; GGCX (BioGRID) [PMID 33961781]; GGT7 (BioGRID) [PMID 33961781]; GHITM (BioGRID) [PMID 33961781]; GLCE (BioGRID) [PMID 33961781]; GLT8D1 (BioGRID) [PMID 33961781]; GOLIM4 (BioGRID) [PMID 33961781]; GPAT4 (BioGRID) [PMID 33961781]; GPX8 (BioGRID) [PMID 33961781]; GTPBP6 (BioGRID) [PMID 33961781]; HDHD5 (BioGRID) [PMID 33961781]; HEATR6 (BioGRID) [PMID 33961781]; HKDC1 (BioGRID) [PMID 33961781]; HMOX1 (BioGRID) [PMID 33961781]; HPCAL4 (BioGRID) [PMID 33961781]; HS2ST1 (BioGRID) [PMID 33961781]; HSPB3 (IntAct/BioGRID/HPRD) [PMID 16169070]; IL1RAP (BioGRID) [PMID 33961781]; IMMP1L (BioGRID) [PMID 33961781]; JAK3 (HPRD) [PMID 10733938]; KCTD20 (HPRD) [PMID 14676191]; KDELR2 (BioGRID) [PMID 33961781].
RAMP3 interacts with KDSR (BioGRID) [PMID 33961781]; KRTAP10-3 (BioGRID) [PMID 25416956]; KRTAP5-3 (IntAct/BioGRID) [PMID 32296183]; KRTAP5-7 (IntAct/BioGRID) [PMID 32296183]; KRTAP5-9 (IntAct/BioGRID) [PMID 25416956]; KRTAP9-3 (IntAct/BioGRID) [PMID 32296183]; L2HGDH (BioGRID) [PMID 33961781]; LGALS3 (BioGRID) [PMID 33961781]; LMAN2L (BioGRID) [PMID 33961781]; LPCAT1 (BioGRID) [PMID 33961781]; LPCAT2 (BioGRID) [PMID 33961781]; LPCAT4 (BioGRID) [PMID 33961781]; LYPLAL1 (BioGRID) [PMID 33961781]; MBLAC2 (BioGRID) [PMID 33961781]; MGST1 (BioGRID) [PMID 33961781]; MGST3 (BioGRID) [PMID 33961781]; MICOS13 (BioGRID) [PMID 33961781]; MROH1 (BioGRID) [PMID 33961781]; MTCL1 (HPRD) [PMID 14676191]; MTFP1 (BioGRID) [PMID 33961781]; MYBBP1A (HPRD) [PMID 14676191]; NAT14 (BioGRID) [PMID 33961781]; NBPF19 (BioGRID) [PMID 32296183]; NDUFAF4 (BioGRID) [PMID 33961781]; NFXL1 (BioGRID) [PMID 33961781].
RAMP3 interacts with NOTCH2NLA (IntAct/BioGRID) [PMID 25416956, 32296183]; NOTCH2NLC (IntAct) [PMID 32296183]; NSF (BioGRID) [PMID 15613468]; NT5C3A (BioGRID) [PMID 33961781]; NTPCR (BioGRID) [PMID 33961781]; NTSR1 (BioGRID) [PMID 33961781]; NUBPL (BioGRID) [PMID 33961781]; OCLN (BioGRID) [PMID 33961781]; PARL (BioGRID) [PMID 33961781]; PDCD6IP (IntAct/HPRD) [PMID 16169070]; PEX3 (BioGRID) [PMID 33961781]; PEX6 (BioGRID) [PMID 33961781]; PIGL (BioGRID) [PMID 33961781]; PIGU (BioGRID) [PMID 33961781]; PISD (BioGRID) [PMID 33961781]; PLD2 (BioGRID) [PMID 33961781]; PNKD (BioGRID) [PMID 33961781]; PNMA1 (HPRD) [PMID 14676191]; PNMA2 (HPRD) [PMID 14676191]; POP4 (BioGRID) [PMID 33961781]; PPP2CB (HPRD) [PMID 14676191]; PPP2R1A (HPRD) [PMID 14676191]; PREB (BioGRID) [PMID 33961781]; PRKCI (HPRD) [PMID 14676191]; PRSS8 (BioGRID) [PMID 33961781].
RAMP3 interacts with PSEN1 (BioGRID) [PMID 33961781]; PTCD2 (BioGRID) [PMID 33961781]; PTDSS2 (BioGRID) [PMID 33961781]; PTRH2 (BioGRID) [PMID 33961781]; PYCR2 (BioGRID) [PMID 33961781]; RAMP2 (HPRD) [PMID 11387328]; RHOBTB3 (BioGRID) [PMID 33961781]; RNF41 (HPRD) [PMID 14676191]; RPL23 (BioGRID) [PMID 33961781]; RSAD1 (BioGRID) [PMID 33961781]; RUSF1 (BioGRID) [PMID 33961781]; SARDH (BioGRID) [PMID 33961781]; SEMA4C (BioGRID) [PMID 33961781]; SEZ6L2 (BioGRID) [PMID 33961781]; SFXN2 (BioGRID) [PMID 33961781]; SFXN3 (BioGRID) [PMID 33961781]; SFXN4 (BioGRID) [PMID 33961781]; SGPL1 (BioGRID) [PMID 33961781]; SLC1A3 (BioGRID) [PMID 33961781]; SLC20A1 (BioGRID) [PMID 33961781]; SLC25A15 (BioGRID) [PMID 33961781]; SLC25A16 (BioGRID) [PMID 33961781]; SLC25A19 (BioGRID) [PMID 33961781]; SLC25A20 (BioGRID) [PMID 33961781]; SLC25A29 (BioGRID) [PMID 33961781].
RAMP3 interacts with SLC25A4 (BioGRID) [PMID 33961781]; SLC25A6 (BioGRID) [PMID 33961781]; SLC27A2 (BioGRID) [PMID 33961781]; SLC27A6 (BioGRID) [PMID 33961781]; SLC31A2 (BioGRID) [PMID 14722252]; SLC35B2 (BioGRID) [PMID 33961781]; SLC35E1 (BioGRID) [PMID 33961781]; SLC35F6 (BioGRID) [PMID 33961781]; SLC38A10 (BioGRID) [PMID 33961781]; SLC39A11 (BioGRID) [PMID 33961781]; SLC39A3 (BioGRID) [PMID 33961781]; SLC7A11 (BioGRID) [PMID 33961781]; SLFN5 (BioGRID) [PMID 33961781]; SMARCA4 (HPRD) [PMID 14676191]; SMIM20 (BioGRID) [PMID 33961781]; SPG7 (BioGRID) [PMID 33961781]; SPNS1 (BioGRID) [PMID 33961781]; SQOR (BioGRID) [PMID 33961781]; STX4 (BioGRID) [PMID 33961781]; SURF1 (BioGRID) [PMID 33961781]; TBL2 (BioGRID) [PMID 33961781]; TBP (BioGRID) [PMID 33961781]; TBRG4 (BioGRID) [PMID 33961781]; TIGD5 (BioGRID) [PMID 33961781]; TIMM29 (BioGRID) [PMID 33961781].
RAMP3 interacts with TMCO1 (BioGRID) [PMID 33961781]; TMEM126A (BioGRID) [PMID 33961781]; TMEM192 (BioGRID) [PMID 33961781]; TMEM205 (BioGRID) [PMID 33961781]; TMEM209 (BioGRID) [PMID 33961781]; TMEM219 (BioGRID) [PMID 33961781]; TNFAIP2 (BioGRID) [PMID 33961781]; TRMT2A (BioGRID) [PMID 33961781]; TUBA1A (BioGRID) [PMID 33961781]; TUBA1C (BioGRID) [PMID 33961781]; TUBA4A (BioGRID) [PMID 33961781]; TUBB (BioGRID) [PMID 33961781]; TUBB3 (BioGRID) [PMID 33961781]; TUBB8 (BioGRID) [PMID 33961781]; UQCC3 (BioGRID) [PMID 33961781]; USP7 (HPRD) [PMID 14676191]; USP9X (HPRD) [PMID 14676191]; VIPR1 (HPRD) [PMID 12446722]; VKORC1L1 (BioGRID) [PMID 33961781]; VSNL1 (BioGRID) [PMID 33961781]; WFS1 (BioGRID) [PMID 33961781]; YWHAH (HPRD) [PMID 14676191]; YWHAZ (HPRD) [PMID 14676191].
RAMP3 is in a complex with CALCR (IntAct) [PMID 14681455]; CALCRL (CORUM) [PMID 11387328].